Phenotype: stabilized iron-sulfur cluster binding
Species: Schizosaccharomyces pombe
Database: PomBase single-locus phenotype annotations
Description: A molecular function phenotype in which occurrence of iron-sulfur cluster binding by a gene product (usually a protein) in a mutant is stabilized, i.e. interactions between the iron-sulfur cluster and the gene product last longer than in wild type under any given set of conditions. The affected gene product may be encoded by the mutated gene, or by a different gene.
Identifier: FYPO:0001710
Synonyms: increased duration of iron-sulfur cluster binding; stabilised iron-sulfur cluster binding; stabilized iron-sulphur cluster binding
Parent terms: is a abnormal iron-sulfur cluster binding

Genes whose perturbation gives this phenotype (1):
- isu1 (Fe-sulfur cluster assembly protein Isu1): isu1-D90A (amino_acid_mutation, Not assayed or wild type, Enzyme assay data) PMID:11939799
